GO term: response to transition metal nanoparticle
Species: Rattus norvegicus
Database: Gene Ontology annotations
Description: Any process that results in a change in state or activity of a cell or an organism (in terms of movement, secretion, enzyme production, gene expression, etc.) as a result of a transition metal nanoparticle.
Identifier: GO:1990267
Parent terms: is a response to chemical
Child terms with annotated genes: response to gold nanoparticle (3)
Aspect: biological process
Evidence codes: IDA direct assay

Genes annotated directly (1):
- Got1 (glutamic-oxaloacetic transaminase 1): involved in, IDA PMID:28962237

Further genes annotated to more specific terms (3):
Tnf, Tlr4, Mpo
